Acute periodontitis
Homo sapiens, DisGeNET, all sources

UMLS: C0001342
Class: Disease or Syndrome

Score 0.1 to 0.3 (2):
- IL1B (interleukin 1 beta)
- IL10 (interleukin 10)

Score below 0.1, mostly text-mined (128):
IL6 IL1A TLR4 TNF CTSC IL4 IL13 GLT6D1 CD14 FPR1 CTLA4 DEFB1 IFNG CXCL8 CCL2 VDR BRINP3 CDKN2B-AS1 CCR5 CSF1 HLA-DQB1 IL1RN MMP8 PLG S100A8
STAT1 WNT5A NOD2 APOH PRDM1 BTF3P11 CAMP CASP8 CASP9 CD28 CDB2 CDKN2A CDKN2B CLU CSF3 CTSD CYBA CYP1A1 DECR1 DEFA1 DEFB4A ELN ESR2 FCAR FCGR2A
FCGR3A FCGR3B GATA3 CXCR3 GSTM1 HLA-A HLA-C HLA-DQA1 HLA-DRB1 HSPB1 HSPB2 HSPD1 IL1R1 IL18 INHA CXCL10 IRF5 LTF MBL2 CXCL9 MMP1 MMP2 MMP3 MMP9 MPO
MT-CO2 NOS2 NOTCH1 TNFRSF11B PI3 PON1 HTRA1 PTGS2 CCL3 SLC6A4 TIMP2 TLR2 TNFRSF1B TYK2 ZNF136 IL1R2 SIGLEC5 HSPB3 CNOT8 TGFBRAP1 AIM2 SLC23A1 NOD1 PES1 KRT23
IL37 IL17C HSPA14 TREM1 SMPD3 SELENOS ADGRG6 BEGAIN SLAMF7 EEFSEC POPDC2 MMP25 MMP28 UBE3D UCN2 RBM45 KRT25 CKAP2L PYDC2 GPRC6A IFNL2 IFNL3 IFNL1 DEFA1A3 DEFA1B
CCR2 DEFB4B MTCO2P12
